Organism: Homo sapiens
Source: Enrichr library PhenGenI Association 2021
Set type: genes mapped to variants associated with a trait
Resource: https://www.ncbi.nlm.nih.gov/gap/phegeni

Genes (31):
- ALDH1A2 (aldehyde dehydrogenase 1 family member A2)
- BRINP1 (BMP/retinoic acid inducible neural specific 1)
- CAMK2B (calcium/calmodulin dependent protein kinase II beta)
- COG5 (component of oligomeric golgi complex 5)
- CRTC1 (CREB regulated transcription coactivator 1)
- CSMD1 (CUB and Sushi multiple domains 1)
- DNAH10 (dynein axonemal heavy chain 10)
- DOT1L (DOT1 like histone lysine methyltransferase)
- DUS4L (dihydrouridine synthase 4 like)
- FOXL1 (forkhead box L1)
- FTO (FTO alpha-ketoglutarate dependent dioxygenase)
- GNL3 (G protein nucleolar 3)
- GPD2 (glycerol-3-phosphate dehydrogenase 2)
- LSMEM1 (leucine rich single-pass membrane protein 1)
- MCF2L (MCF.2 cell line derived transforming sequence like)
- MIR3977 (microRNA 3977)
- NACA2 (nascent polypeptide associated complex subunit alpha 2)
- NPM1P14 (nucleophosmin 1 pseudogene 14)
- PBRM1 (polybromo 1)
- PRKCA (protein kinase C alpha)
- RIMKLBP2 (ribosomal modification protein rimK like family member B pseudogene 2)
- RPL21P59 (ribosomal protein L21 pseudogene 59)
- RPL35AP (ribosomal protein L35a pseudogene)
- RPL39P30 (ribosomal protein L39 pseudogene 30)
- RPS15P6 (ribosomal protein S15 pseudogene 6)
- SNORD19 (small nucleolar RNA, C/D box 19)
- ST13P12 (ST13, Hsp70 interacting protein pseudogene 12)
- SUPT3H (SPT3 homolog, SAGA and STAGA complex component)
- TPT1P9 (TPT1 pseudogene 9)
- ZC3H11B (zinc finger CCCH-type containing 11B)
- ZMYND8 (zinc finger MYND-type containing 8)

Gene set: Osteoarthritis
